Organism: Candida albicans SC5314
Source: Gene Ontology annotations
Aspect: molecular function
Evidence codes: IBA biological aspect of ancestor

Genes annotated directly (2):
- CAALFM_C601550CA (DNA-directed DNA polymerase gamma): enables, IBA
- POL2 (DNA polymerase epsilon catalytic subunit): enables, IBA

GO term: single-stranded DNA 3'-5' DNA exonuclease activity
Catalysis of the sequential cleavage of mononucleotides from a free 3' terminus of a single-stranded DNA molecule.
Identifier: GO:0008310
Synonyms: single-stranded DNA 3'-5' exodeoxyribonuclease activity
Parent terms: is a 3'-5'-DNA exonuclease activity; is a single-stranded DNA exodeoxyribonuclease activity
